Organism: Gallus gallus
Source: Gene Ontology annotations
Aspect: biological process
Evidence codes: IEA electronic annotation

Genes annotated directly: involved in, IEA (4):
- LOC420486 (mycocerosic acid synthase-like)
- FASN (fatty acid synthase)
- MCAT (malonyl-CoA-acyl carrier protein transacylase)
- OXSM (3-oxoacyl-ACP synthase, mitochondrial)

Further genes annotated to more specific terms (215):
A0A8V0X186, A0A8V0XAT8, A0A8V0Z3J2, A0A8V0Z9H7, A0A8V0ZSH6, A0A8V1A6N8, A0A8V1AE78, AACS, ABCB11, ABCD2, ABCD4, ABHD1, ABHD2, ABHD3, ACAA1, ACAA2, ACACA, ACACB, ACAD11, ACAD9, ACADL, ACADSB, ACBD4, ACBD5, ACKR2,
ACLY, ACOT1L, ACOT6, ACOT7, ACOT8, ACOX1, ACOX2, ACOX3, ACSBG1, ACSBG2, ACSF2, ACSF3, ACSL1, ACSL3, ACSL4, ACSL5, ACSL6, ACSM3, ACSM4, ACSM5, ADH1C, ADH6, ADIPOR1, ADPGK, AGXT,
AGXT2, AKR1D1, ALDH1A1, ALDH1A2, ALDH1A3, ALDOA, ALDOB, ALDOC, ALOX15B, ALOX5, AMACR, ANGPTL3, ASAH1, ASPA, AUH, BPGM, BTD, C1QTNF9B, CD74, CPT2, CRAT, CRYL1, CYP1B1, CYP26A1, CYP26B1,
CYP26C1, CYP27A1, CYP2C18, CYP2C18L, CYP2C23a, CYP2C23b, CYP2U1, CYP2W2, CYP39A1, CYP4V2, CYP7A1, CYP7B1, DAGLA, DAGLB, DBI, DECR1, DECR2, DHRS3, DLAT, DLD, ECHDC1, ECHDC2, ECHS1, ECI1, EHHADH,
ELOVL2, ELOVL4, ELOVL5, ELOVL6, ELOVL7, ENO1, ENO2, ENO3, ENO4, EPHX1L, FAAH, FAH, GAMT, GAPDH, GATM, GBA2, GCDH, GCK, GPI, GPX1, GPX4, GRHPR, GSTM2, HACD1, HACD2,
HACD3, HACD4, HACL1, HADH, HADHA, HAO1, HAO2, HK1, HK2, HK3, HKDC1, HOGA1, HPGDS, HSD17B10, HSD17B12, HSDL1, HYI, ILVBL, LDHA, LDHB, LDHD, LIAS, LIPC, LIPG, LOC107056139,
LOC121106449, LOC121106941, LOC121106957, LOC121108947, LOC420562, LOC424491, LOC428872, LOC429098, LOC771362, LPIN1, LPIN2, LPL, ME3, MECR, MGAT4A, MGLL, MGST3, MIF, MLYCD, MTHFD1L, NAAA, NDUFAB1, OLAH, PANK2, PARK7,
PCCB, PCK2, PDHA2, PDHB, PDHX, PFKFB2, PFKL, PFKM, PFKP, PGAM1, PGK2, PHYH, PKLR, PLA2G10, PLA2G4A, PM20D1, PNLIPRP1, PNLIPRP3, PTGES2, PTGES3, PTGR2, PTGS1, PTGS2, SCD, SCD5,
SCP2, SGPL1, SLC16A3, SLC25A17, SLC27A1, SLC27A2, SLC27A4, SLC27A6, SLC5A6, SRR, TBXAS1, THEM4, TPI1, VDHAP, VNN2

GO term: monocarboxylic acid metabolic process
The chemical reactions and pathways involving monocarboxylic acids, any organic acid containing one carboxyl (COOH) group or anion (COO-).
Identifier: GO:0032787
Synonyms: monocarboxylate metabolic process; monocarboxylic acid metabolism
Parent terms: is a carboxylic acid metabolic process
Child terms with annotated genes: acetate metabolic process (1); lactate metabolic process (6); pyruvate metabolic process (36); creatine metabolic process (3); fatty acid metabolic process (145); biotin metabolic process (2); bile acid metabolic process (13); glycolate metabolic process (2); pantothenate metabolic process (3); formate metabolic process (1); retinoic acid metabolic process (11); glyoxylate metabolic process (6); monocarboxylic acid catabolic process (56); monocarboxylic acid biosynthetic process (82)
